Disease: limb-girdle muscular dystrophy due to POMK deficiency
Species: Homo sapiens
Database: GenCC gene-disease validity submissions
Identifier: MONDO:0014489

Genes (1):
- POMK (protein O-mannose kinase): supportive (autosomal recessive, Orphanet) PMID:24925318
